autosomal dominant intellectual developmental disorder 4
Rattus norvegicus, Rat Genome Database disease ontology annotations

An autosomal dominant intellectual developmental disorder that has material basis in an autosomal dominant mutation of the KIRREL3 gene on chromosome 11q24.2.

Identifier: DOID:0070034
Synonyms: autosomal dominant mental retardation 4; autosomal dominant non-syndromic intellectual disability 4; intellectual disability, autosomal dominant 4; MRD4
Parent terms: is a autosomal dominant intellectual developmental disorder
Evidence codes: ISO sequence orthology

Genes annotated directly (1):
- Kirrel3 (kirre like nephrin family adhesion molecule 3): ISO from ClinVar PMID:19012874
